GO term: endochondral ossification
Species: Mus musculus
Database: Gene Ontology annotations
Description: Replacement ossification wherein bone tissue replaces cartilage.
Identifier: GO:0001958
Parent terms: is a replacement ossification; part of endochondral bone morphogenesis
Aspect: biological process
Evidence codes: IBA biological aspect of ancestor; IEA electronic annotation; IEP expression pattern; IGI genetic interaction; IMP mutant phenotype; ISO sequence orthology; ISS sequence or structural similarity

Genes annotated directly (40):
- Ift80 (intraflagellar transport 80): acts upstream of or within, IMP PMID:26098911
- Nab2 (Ngfi-A binding protein 2): acts upstream of or within, IGI with Nab1 PMID:16136673 | involved in, IEA
- Smpd3 (sphingomyelin phosphodiesterase 3, neutral): acts upstream of or within, IMP PMID:17591962; IMP PMID:21788370; IMP PMID:24505141
- Col1a1 (collagen, type I, alpha 1): acts upstream of or within, IMP PMID:8130375
- Mmp14 (matrix metallopeptidase 14 (membrane-inserted)): acts upstream of or within, IGI with Mmp16 PMID:18022611
- Galnt3 (polypeptide N-acetylgalactosaminyltransferase 3): acts upstream of or within, IMP PMID:25107907
- Phospho1 (phosphatase, orphan 1): acts upstream of or within, IMP (occurs in endochondral bone) PMID:20684022 | involved in, IBA
- Nfix (nuclear factor I/X): involved in, IMP PMID:17353270
- Runx2 (runt related transcription factor 2): acts upstream of or within, IMP (occurs in humerus) PMID:10072783; IMP (occurs in forelimb digit 1 phalanx) PMID:10072783; IMP (occurs in forelimb digit 2 phalanx) PMID:10072783; IMP (occurs in forelimb digit 3 phalanx) PMID:10072783; 2 more
- Pthlh (parathyroid hormone-like peptide): acts upstream of or within, IMP PMID:8895385
- Mmp13 (matrix metallopeptidase 13): involved in, IMP PMID:17987127
- Bmp4 (bone morphogenetic protein 4): involved in, IMP PMID:20059955
- Mef2d (myocyte enhancer factor 2D): acts upstream of or within, IGI with Mef2c (occurs in sternum) PMID:17336904
- Hspg2 (perlecan (heparan sulfate proteoglycan 2)): acts upstream of or within, IMP (occurs in embryo) PMID:10579729
- Cbs (cystathionine beta-synthase): acts upstream of or within, IMP (occurs in tibia) PMID:15622513; IMP (occurs in epiphyseal plate) PMID:15622513
- Mmp16 (matrix metallopeptidase 16): acts upstream of or within, IGI with Mmp14 PMID:18022611
- Bmp6 (bone morphogenetic protein 6): acts upstream of or within, IMP (occurs in sternum) PMID:9664685
- Ext1 (exostosin glycosyltransferase 1): acts upstream of or within, IMP (part of ossification; part of bone growth) PMID:21185280; IMP PMID:23958822
- Col13a1 (collagen, type XIII, alpha 1): involved in, IEP PMID:11470398
- Creld2 (cysteine-rich with EGF-like domains 2): acts upstream of or within, IMP PMID:32181934
- Enpp1 (ectonucleotide pyrophosphatase/phosphodiesterase 1): involved in, IMP PMID:24770645
- Cst5 (cystatin D): involved in, IMP PMID:16680148
- Alpl (alkaline phosphatase, liver/bone/kidney): acts upstream of or within, IMP (occurs in endochondral bone) PMID:20684022
- Col2a1 (collagen, type II, alpha 1): acts upstream of or within, IMP (occurs in limb bone) PMID:10100048
- Scx (scleraxis scleraxis bHLH transcription factor): involved in, IMP PMID:20059955
- Csgalnact1 (chondroitin sulfate N-acetylgalactosaminyltransferase 1): acts upstream of or within, IMP (occurs in humerus) PMID:21148564
- Npr2 (natriuretic peptide receptor 2): involved in, IMP PMID:15572448; IMP PMID:15722353; IMP PMID:17728275
- Tmem119 (transmembrane protein 119): involved in, IMP PMID:22416756
- Sik3 (SIK family kinase 3): acts upstream of or within, IMP PMID:22318228
- Mef2c (myocyte enhancer factor 2C): acts upstream of or within, IGI with Mef2d (occurs in sternum) PMID:17336904; IMP (occurs in sternum) PMID:17336904; IMP (occurs in vertebra) PMID:17336904; IMP (occurs in supraoccipital bone) PMID:17336904
- Bpnt2 (3'(2'), 5'-bisphosphate nucleotidase 2): acts upstream of or within, IMP PMID:18539921
- Fgf18 (fibroblast growth factor 18): acts upstream of or within, IMP (occurs in forelimb) PMID:17014841; IMP (occurs in rib) PMID:17014841
- Inppl1 (inositol polyphosphate phosphatase-like 1): involved in, ISS; IEA; ISO
- Gnas (GNAS complex locus): acts upstream of or within, IMP PMID:15797856
- Foxc1 (forkhead box C1): involved in, IMP PMID:25808752
- Dlx5 (distal-less homeobox 5): involved in, IMP PMID:19956613
- Col10a1 (collagen, type X, alpha 1): involved in, ISO; IEA
- Nab1 (Ngfi-A binding protein 1): acts upstream of or within, IGI with Nab2 PMID:16136673 | involved in, IEA
- Pex7 (peroxisomal biogenesis factor 7): acts upstream of or within, IMP PMID:12915479
- Gusb (glucuronidase, beta): acts upstream of or within, IMP PMID:29747998; IMP (occurs in cranium) PMID:36355797
